Pediatric T-cell leukemia
Homo sapiens, Enrichr library Rare Diseases GeneRIF Gene Lists

Set type: genes associated with a disease
Resource: https://www.ncbi.nlm.nih.gov/gene/about-generif

Genes (244):
MIR26B, PIK3CG, MYC, HLF, TNFRSF9, MIR374B, BCL11A, MEF2C, NKX2-2, NOX5, NFKB1, KIR2DS2, CD19, BAALC, PRRC2C, HOXA9, IL7R, RAB6A, NOTCH3, CCNC, CCND1, USP9X, ERCC1, DNM2, IL15,
B3GAT1, NKX2-1, RASGRP1, RBM39, KIR3DS1, RUNX1, CDKN1B, HLA-B, BCL11B, DNM1L, IRF4, IL2, CARD11, SPI1, RACK1, BBC3, SMO, MERTK, RPL5, NOTCH2, MAPK3, MIR196B, LYL1, MIR193B, HES1,
BCL6, PSMB11, EFNB1, CD99, ADIPOQ, CTNNB1, SLC2A1, MIR2909, CCND2, NT5C2, CD33, MIR223, MT2A, IKZF3, TLX1, MED12, BRCA1, WNT5A, TRD, WT1, FBXW7, CDK6, ERG, DEPTOR, PMPCB,
GLI1, ZAP70, IL3RA, UGCG, BRD4, SAMHD1, CRLF2, NCAM1, MYB, PLK1, ABCG2, MCL1, SP3, FLT3, DLST, GATA1, EZH2, KLF4, KLF1, RPL10, NKX2-5, MCAM, TOX, MT1H, PTPN11,
TPMT, PARP1, APEX1, LGALS1, PHF6, ITK, TAL1, RASSF1, MT1B, SIAH2, CD244, HBG1, CEBPE, CYP3A5, TRB, SLX4IP, CCND3, TLX3, NQO1, PNPT1, MPO, WIF1, RAG1, RELA, AFF1,
MT1L, CDKN2B, NF1, CYLD, ZBTB16, KRAS, HNRNPH1, CD34, MTOR, TP53, ETV6, HSD11B2, BCL2, CHEK1, MT1E, CTLA4, HSPA5, WNT16, FOXM1, PTP4A2, CXCL12, MYCBP2, SEMA3F, CD8A, PTEN,
CD44, ID1, XIAP, USP44, MIR100, TRIB2, NRP2, MAFB, BACE1, TNF, SET, STAT1, IDO1, DDX3X, ADAM10, NALT1, FAS, ICAM1, THAP1, MT1G, ABL1, CD47, NKX3-2, STAT3, HDAC4,
ARNT, KDM6A, INPP5D, KIR2DS3, CNOT3, JAK1, STIL, TYROBP, AURKB, FOXP3, CDKN2A, BCL2L11, GNG2, CD70, JAG1, MLLT10, LMO2, PIK3CA, CXCR4, AURKA, CYP2E1, CD1D, LCK, AIRE, IHH,
TCL1A, JAK3, DNMT3A, UGT1A1, ANKS1B, ATM, PRKCA, TERT, PBX1, PICALM, NUP214, GADD45A, HMMR, MEIS1, HLA-C, U2AF1, PAWR, PIK3CD, LEF1, S1PR1, LMO1, NRAS, IL10, YBX1, PAX2,
HOXA@, AKT1, BSG, TCF3, TYK2, JAK2, IKZF1, CD27, STAT5B, MAPK1, CCAR1, KMT2A, NOTCH1, CCNE1, HPRT1, TRA, MYCN, CD40, SHH
